# activin receptor signaling pathway

Organism: Homo sapiens
Source: Harmonizome dataset GO Biological Process Annotations 2025
Set type: biological process
Association: gene-biological process associations from curated gene annotations
Measurement: association by literature curation

A series of molecular signals initiated by the binding of an extracellular ligand to an activin receptor on the surface of a target cell, and ending with regulation of a downstream cellular process, e.g. transcription. (Gene Ontology, GO_0032924)

Genes (26):
- ACVR1 (activin A receptor type 1)
- ACVR1B (activin A receptor type 1B)
- ACVR1C (activin A receptor type 1C)
- ACVR2A (activin A receptor type 2A)
- ACVR2B (activin A receptor type 2B)
- BMP10 (bone morphogenetic protein 10)
- CFC1 (cryptic, EGF-CFC family member 1)
- CFC1B (cryptic, EGF-CFC family member 1B)
- CITED2 (Cbp/p300 interacting transactivator with ED-rich tail 2)
- CRIPTO3 (cripto, EGF-CFC family member 3)
- DAND5 (DAN domain BMP antagonist family member 5)
- FOXH1 (forkhead box H1)
- GDF11 (growth differentiation factor 11)
- GDF2 (growth differentiation factor 2)
- GDF6 (growth differentiation factor 6)
- GDF7 (growth differentiation factor 7)
- HJV (hemojuvelin BMP co-receptor)
- INHBA (inhibin subunit beta A)
- INHBB (inhibin subunit beta B)
- NODAL (nodal growth differentiation factor)
- NOG (noggin)
- SMAD2 (SMAD family member 2)
- SMAD3 (SMAD family member 3)
- SMAD4 (SMAD family member 4)
- TGFBR1 (transforming growth factor beta receptor 1)
- TGFBR2 (transforming growth factor beta receptor 2)

Link: http://amigo.geneontology.org/amigo/term/GO:0032924
